Organism: Homo sapiens
Source: Enrichr library GO Biological Process 2026
Set type: genes annotated to a Gene Ontology biological process
Resource: http://www.geneontology.org/

Genes (11):
RAN, SDAD1, EIF6, LTV1, NMD3, NUP88, XPO1, LSG1, NPM1, RPS15, NOP9

Gene set: Ribosomal Subunit Export From Nucleus (GO:0000054)
